Organism: Homo sapiens
Source: miEAA, miRTarBase mature

microRNAs (21):
- hsa-miR-100-3p
- hsa-miR-1200
- hsa-miR-155-5p
- hsa-miR-2355-5p
- hsa-miR-3163
- hsa-miR-4282
- hsa-miR-4290
- hsa-miR-4323
- hsa-miR-4324
- hsa-miR-4649-3p
- hsa-miR-4687-5p
- hsa-miR-4758-3p
- hsa-miR-486-5p
- hsa-miR-5008-5p
- hsa-miR-5193
- hsa-miR-5196-3p
- hsa-miR-544b
- hsa-miR-548e-5p
- hsa-miR-6089
- hsa-miR-660-3p
- hsa-miR-6778-3p

microRNA set: CMSS1
